Organism: Danio rerio
Source: Gene Ontology annotations
Aspect: biological process
Evidence codes: IBA biological aspect of ancestor; IMP mutant phenotype

Genes annotated directly (3):
- aass (aminoadipate-semialdehyde synthase): involved in, IBA
- aldh7a1 (aldehyde dehydrogenase 7 family, member A1): involved in, IMP PMID:29061647
- pipox (pipecolic acid oxidase): involved in, IBA

GO term: L-lysine catabolic process
The chemical reactions and pathways resulting in the breakdown of L-lysine.
Identifier: GO:0019477
Synonyms: L-lysine breakdown; L-lysine catabolism; L-lysine degradation
Parent terms: is a amino acid catabolic process; is a proteinogenic amino acid catabolic process
